# PMC2901871__F7

Organism: Homo sapiens
Source: Harmonizome dataset PFOCR Pathway Figure Associations 2023
Set type: pathway

Gemin5 delivers snRNA precursors to the SMN complex for snRNP biogenesis (Pathway Figure Optical Character Recognition, )

Genes (8):
GEMIN2, GEMIN4, GEMIN5, GEMIN6, GEMIN7, GEMIN8, PHAX, PRMT5

Study: PMC2901871
Link: https://pfocr.wikipathways.org/figures/PMC2901871__F7.html
